Gene set: NOT5
Species: Saccharomyces cerevisiae
Database: YeastEnrichr library PPI Hubs BioGRID 2018
Set type: interaction partners of the named gene

Genes (51):
- ADA2 (chromatin-binding transcription regulator ADA2)
- BBC1 (Bbc1p)
- BRE5 (Bre5p)
- BTT1 (CCR4-NOT core subunit BTT1)
- CAF130 (CCR4-NOT core subunit CAF130)
- CAF40 (CCR4-NOT core subunit CAF40)
- CCR4 (CCR4-NOT core exoribonuclease subunit CCR4)
- CDC36 (CCR4-NOT core subunit CDC36)
- CDC39 (CCR4-NOT core subunit CDC39)
- CSL4 (exosome non-catalytic core subunit CSL4)
- EGD1 (Egd1p)
- FRT1 (Frt1p)
- GCN5 (histone acetyltransferase GCN5)
- HRP1 (Hrp1p)
- HSL1 (protein kinase HSL1)
- KSS1 (mitogen-activated serine/threonine-protein kinase KSS1)
- KXD1 (Kxd1p)
- MCD1 (kleisin alpha)
- MOT2 (CCR4-NOT core ubiquitin-protein ligase subunit MOT2)
- MUM2 (Mum2p)
- NAB2 (mRNA-binding protein NAB2)
- NIP100 (Nip100p)
- NKP2 (Nkp2p)
- NOT3 (CCR4-NOT core subunit NOT3)
- NOT5 (CCR4-NOT core subunit NOT5)
- PAT1 (deadenylation-dependent mRNA-decapping factor PAT1)
- PGD1 (Pgd1p)
- POP2 (CCR4-NOT core DEDD family RNase subunit POP2)
- PUF3 (mRNA-binding protein PUF3)
- RCK1 (putative serine/threonine protein kinase RCK1)
- RIM1 (Rim1p)
- RPB4 (DNA-directed RNA polymerase II subunit RPB4)
- RPL16A (60S ribosomal protein uL13 RPL16A)
- RPO21 (DNA-directed RNA polymerase II core subunit RPO21)
- RPS7A (40S ribosomal protein eS7 RPS7A)
- SBP1 (Sbp1p)
- SKI6 (exosome non-catalytic core subunit SKI6)
- SKN7 (kinase-regulated stress-responsive transcription factor SKN7)
- SMY2 (Smy2p)
- SPT15 (TATA-binding protein)
- SPT20 (Spt20p)
- STF1 (ATPase-binding protein)
- TAF1 (histone acetyltransferase)
- TAF12 (Taf12p)
- TAF13 (Taf13p)
- TAF5 (chromatin modification protein)
- TAF6 (TATA-binding protein-associated factor TAF6)
- TMA108 (Tma108p)
- TMA46 (translation machinery-associated protein TMA46)
- TPK2 (cAMP-dependent protein kinase catalytic subunit TPK2)
- YPL150W (non-specific serine/threonine protein kinase)
